Disease: Lethal polymalformative syndrome, Boissel type
Species: Homo sapiens
Database: Orphanet rare diseases and associated genes
Description: A rare, genetic, lethal, multiple congenital anomalies/dysmorphic syndrome characterized by failure to thrive, severe developmental delay, severe postanatal microcephaly, frequent congenital cardiac defects and characteristic facial dysmorphysm (including coarse face with anteverted nostrils, thin vermillion, prominent alveolar ridge and retro- or micrognatia). Additional common features include neurologic abnormalities (hyper-/hypotonia, sensorineural deafness, hydrocephalus, cerebral atrophy, seizures), as well as brachydactyly, cutis marmorata and genital anomalies.
Identifier: ORPHA:210144
Parent terms: is a Lethal multiple congenital anomalies/dysmorphic syndrome; is a Genetic lethal multiple congenital anomalies/dysmorphic syndrome

Associated genes (1):
- FTO (FTO alpha-ketoglutarate dependent dioxygenase): disease-causing germline mutation(s) (loss of function), PMID:19559399
